# ATHB13 (AT1G69780) (part 3 of 5)

Organism: Arabidopsis thaliana
Source: AGRIS AtRegNet

DAP-seq targets, PMID 27203113, continued:
AT1G74990, AT5G15360, AT5G25305, AT1G76065, AT3G25590, AT1G43280, NFD3, AT1G19240, AT5G56075, AT1G21395, ANNAT2, GLDP1, AT2G04570, AT5G53205, AT1G30860, AT4G32820, AT1G70990, AT2G34740, ABCC5, AT4G19940, KT2, AT5G50915, AT3G54880, INT1, NEK6,
AT1G67750, AT4G25310, MSL10, UMAMIT26, DREB26, AT2G45040, bZIP43, AT2G11380, AT4G32290, AT5G59770, AT1G61640, AT3G46770, CYP78A8, AT3G30110, PP2-A11, JAZ4, AT5G41630, AT3G13480, AT5G28940, AT1G52070, AT5G09340, AT5G42840, AT1G30070, AT1G74870, AT4G35270,
AT1G16170, AT4G32030, AT1G22790, AT2G34315, AT1G65940, AT1G12250, AT1G63960, AT4G29240, AT3G07340, MVP1, EMB3108, TRFL10, AT1G69570, AT1G76010, AT5G15680, AT2G30690, LBD39, FTRA1, AT2G13430, BRCC36A, CEF, CAD1, HINT3, BS1, TBL28,
AT2G33847, AT1G33200, AT1G77765, AT3G61020, AT3G12340, PEN2, GPAT1, PDF1.3, AT3G30841, AT1G62863, AT5G26260, GH3.17, AT1G34042, AT1G77746, WRKY49, AT1G05870, RRTF1, AT5G28262, AT3G57120, emb2410, WRKY62, AT2G43720, AT5G28442, AT2G02060, AT3G23770,
AT5G59662, AT3G10526, AT4G04310, NdhL, IAA6, GPDHp, AT5G34780, BBX8, AT4G16970, AT2G22160, AT2G06450, AT4G40000, AT3G23040, NAC064, ABCB15, AT1G13240, MGT5, AT3G18930, AT4G04070, AT2G47010, SAP, AT2G16860, AT4G35240, AT1G60200, AT1G55410,
ICK1, PIT1, AT3G28020, AT4G12065, SLO1, AT4G22290, H2AXA, AT1G77830, AT5G21070, AT3G55600, AT3G27884, AT4G15953, MEF3, DHDPS1, AT1G74320, AT5G40790, AT1G51805, AT3G23171, MIR775, AGL86, TIP3;1, AT3G05935, BEH4, AT2G11240, CLE44,
AGL54, AT4G40065, AT2G10555, AT3G43180, AT3G25013, CAC2, AT5G15810, EER4, ICR1, ABCI16, AT3G19184, AT3G28350, SEX1, OS9, AT1G28620, SCRL17, AT4G04580, AT4G01920, AT3G56740, SEC5A, AT1G78480, SNRK2-8, BRK1, MAPKKK14, F2KP,
AT5G65040, MIR156e, AT3G47965, RALFL4, CJD1, PP2-B14, AT1G70970, AT5G48560, AT4G38215, AT1G71710, AT3G04903, CBF1, AT1G02360, RNR2A, AT1G10745, ATPMEPCRD, AT3G29460, VFB2, AT5G37550, AT4G30250, XLG3, PRF4, ORC5, AT5G54150, AT5G38700,
AT5G12120, FMO GS-OX1, AT3G50540, AT3G21460, BGLU22, AT3G44940, AT4G12115, AT5G48140, AT3G29635, AT5G40720, AT2G16505, AT2G18360, AT1G70185, FP3, AT2G17610, AT3G23300, SARK, ABCE1, AT2G02840, LCR47, RHB1A, AT5G35800, PSRP6, AT1G77420, PUB17,
CLPP5, AT5G44910, AT3G61410, AT1G17340, AT2G12290, MIR165b, CER1, MYB2, AT5G62950, AT2G19893, AT2G44600, AT1G44542, AT5G59080, AT2G07200, AT5G42500, AT4G00752, AT5G22070, PGSIP4, HHP2, AT2G07540, WRKY46, MAPR3, AT4G07031, CPK6, AT5G51105,
RBL6, BON1, AT2G28507, AT1G09645, AGL36, PYL5, AT3G22160, AT5G22315, AT5G33370, AT3G32455, AT2G07150, MLO1, AT1G33709, AT1G70080, AT1G28375, PGL5, AT5G30060, AT1G43765, AT2G25800, AT1G18900, F8H, AT4G18380, ST2B, AT5G56880, SCRL12,
APL, FBL17, AT5G49435, AT2G10240, AT1G23170, CLE13, KCS8, AT1G44010, AT1G19086, AT1G30020, CSLC04, AT2G27540, AT4G09890, PDE135, AT1G62835, AT2G03250, AT5G16930, FT, UPB1, EDA39, VND1, LCR35, AT1G29240, HT1, AT1G19320,
AT1G19060, AT1G69900, LPR1, TOPP3, AT5G28250, AT1G48095, PYL11, UPM1, PP2CA, NAC036, AT5G25840, APT4, AT2G13851, B ALPHA, YAB2, 4CL5, AT3G14260, AT5G28916, AT1G60760, BTS, AT1G61770, AT3G43910, ORP4C, HAP8, AT2G12340,
AT1G27700, RLP44, AT4G36945, AT5G28090, AT3G05858, AT4G32285, AT2G04135, AT4G08091, AT5G48900, AHP4, BG1, AT3G21990, AT3G46890, AT2G44290, AT1G33080, AT2G11910, AT3G29265, AT4G14060, AT5G49138, AT1G19000, AT1G13607, MLO9, TIC, GRXS13, AT3G58020,
NAC2, CHR34, GTE7, AT5G23890, AT1G56220, ERF-1, AT5G22600, AT2G03700, AT1G70770, ARSK1, AT3G15115, ASL15, TIP2;3, AT4G04525, HA1, GolS10, AT5G39230, KRP6, AT1G51310, AT2G32487, AT1G02300, CRU3, AT1G49032, AT1G49840, PAP10,
FAD3, RPH1, AT3G57570, AT1G60900, AT3G54930, AT5G51590, AT4G08872, DEX1, AT2G04300, MIOX5, AT1G34640, SEP4, AT4G11030, CPK4, AT1G45688, AT1G66250, AT5G35753, AT1G28323, AT2G15250, IGMT4, AT1G21050, CYP82F1, AT1G35740, AT4G09690, SAY1,
BETA-VPE, AT5G41310, AT3G62860, AT5G53740, AGL95, AT1G36700, AT5G33392, AT5G47290, AT3G23540, AT1G64360, UNE14, AT1G35630, CLE14, ELF4-L3, PAP8, ftsh3, AT3G63460, CLO4, RLK1, AT1G12540, AT4G12530, AT1G34360, AT4G13442, CYP706A6, AT1G68552,
TRM15, TRM28, CYP71B2, AT4G37280, ARI4, AT4G05630, AT3G57160, GRP14, CIPK15, AT1G30945, AT3G43410, AT4G34450, AT1G53620, AT1G64290, AT2G07789, MMP, CUC2, TRM8, BBD1, AT2G05600, AT3G31373, IGMT5, AT5G14920, AT5G09225, CINV2,
AT2G15045, AT4G15460, AT1G07680, TCP17, AT3G58890, AT3G27965, AT1G41840, PTR4, GCR1, MEE12, AT3G52470, AT2G26390, AT1G12244, MIR319b, AT2G18970, DOF4.3, AOP1, AT5G20740, AT5G03430, ADNT1, RLP20, AT1G56210, AT5G18450, AT5G41590, UMAMIT46,
AT5G59130, AT5G35605, RABB1a, UGT73B5, IAA33, bHLH071, AT4G12432, LSH2, AT5G41761, ALB3, AT4G32860, CP33, AT1G22540, AT4G14370, AT5G19230, AT1G42602, MIR160c, AT2G30310, AT5G02570, AT2G31540, SWEET14, SRS3, PMEI1, AT3G23020, AT4G12980,
AT5G28935, AT5G28465, Tic20-IV, FLN1, DMS11, AT3G45210, ICME-LIKE1, AT3G12910, AT5G26160, AT1G13130, AT2G47250, TRM26, AT1G65900, NUDT9, AT5G07310, AT4G05240, RALFL6, MYB65, ZIP5, TOPP8, AT5G35607, AT1G55360, ESE2, HVA22D, AT3G15630,
AT5G35737, RGXT1, AT3G45720, AT1G67590, LCBK1, AT5G38720, MSH6, AT5G56570, MES3, AT5G53320, ALG10, AT5G43415, CYP82C4, AT1G23390, FQR1, AT1G57850, NAC038, AT5G57785, AT2G37840, XBAT31, IPT7, AT2G20595, AT1G28500, OEP16-1, AT4G15660,
YUC8, AT4G19760, TBL6, AT2G41790, AT2G06303, GRF6, AT5G63350, AT1G08340, HAM1, AT2G25560, SMT3, SDHAF2, AT5G03510, RAN1, AT3G44220, EIR1, AT2G38995, AT5G65676, PCME, YUC2, AT5G25930, XERICO, MYB76, AT1G26860, MIR161,
AT1G74790, AT4G20450, AT4G10990, AT2G34185, AT5G27495, NRB4, EXPA17, CYP709B1, AT4G33710, AT5G05657, AT3G42400, AT1G34250, RAP2.4, LCR80, AT5G20030, AT1G61910, DAG1, SNF7.2, AT4G16270, AT5G42740, AT3G10900, AT1G31750, AGL78, AT2G35208, AT2G26790,
AT5G26617, AT5G02170, AT1G63210, AT4G19520, AT4G27652, AT2G27800, AT3G26950, AT1G04171, AT4G11610, AT5G45280, AT3G11402, MIR773a, AT2G29370, AT2G14850, AT3G55566, AT5G08650, GLUR2, AT1G20590, AT5G36210, AT2G37730, AT2G32840, AT5G26670, AT4G39040, AIL7, AT5G19240,
AT2G25025, SRF7, AT4G15563, AT1G76940, KAPP, ARA-2, NRPB3, MVD1, COBL6, TMN1, AT1G79010, AT3G46280, AT1G66060, AT5G43035, U1A, AT1G52415, AT1G63820, AT1G10140, AT3G43352, AT3G06180, AT2G14990, OXP1, LCR83, AT5G01760, CLE16,
AT4G32295, RTFL12, AT3G51190, AT5G65470, AT5G43870, AOP3, PLDALPHA1, AT4G35680, AT1G69150, AT2G22955, AT1G35430, AT5G02240, WOX8, AT4G14820, AT1G53635, AT1G63040, AT5G17190, IOS1, AT4G02420, GILT, TBL16, AT3G47490, UMAMIT4, AT5G25020, AT2G27080,
AT1G04778, AT2G36730, AT3G30705, CYP71B7, AT5G26810, AT1G62210, AT3G05990, AT3G22142, AT2G06025, AT4G33310, MUB5, AT3G28560, AT5G05360, ASA2, AT5G65480, AT1G27100, AT1G18470, AT5G37570, AGP13, BLI, AT3G17060, ERF4, AT1G78720, AT3G55420, AT2G02650,
AT3G44810, AT2G32795, RABA1d, AT4G08038, HO4, AT5G49090, AT3G28550, AT5G65660, AT2G10931, AT3G48660, AT2G16586, AT5G52840, UTR1, AT4G06637, AT1G28630, MOT1, TRM23, ROPGEF5, SADHU1-3, AT2G06080, AT1G70400, OFP15, AT1G35770, AT4G29035, AT4G01650,
EMB2771, AT2G25305, IQD29, PHO1, CYCP4;2, AT1G07870, AT1G07750, GATL2, SWEET16, GLTP3, AT3G26460, AT2G03932, AT5G35405, AT3G45200, UGT71C1, AT4G30450, HEMA2, HDG9, AT5G48060, AT1G29660, AT5G36080, AT1G11608, CPK15, FAMT, AT2G30615,
AT5G22890, AT3G52320, AT3G17070, CYP71B30P, AT5G45640, SPL10, AT5G28894, SFR2, bZIP23, AT4G03700, tny, NAPRT2, GSL10, PLL4, AT5G10190, AT3G25030, AT2G43700, TGA10, PROT1, AT4G07496, AT5G57670, OFP9, AT2G35615, AT4G22830, AT3G17500,
AT1G26930, AT3G42110, AT2G46890, CYP706A7, AT1G69981, AT4G08145, AT1G68300, AT1G24000, AT4G17310, AT3G29050, AT1G23150, AT2G37440, RDM4, SDG29, AT5G35918, AT2G36810, AT2G24040, AT5G07150, AT1G65985, AHA10, AT4G33070, CHR18, AT4G16000, AT1G35510, AT2G11390,
AT4G18823, AT5G49790, ATOEP16-2, AT2G23330, MYB29, AT5G58420, AT1G65483, AT2G05435, SKIP2, AT5G08440, GLL22, AT3G28530, AT5G13500, AT3G05950, ATL43, BEE1, EMS1, AT5G66740, AT4G11210, IMD1, AT3G29800, DAR7, AT2G18750, AT3G05725, NSP4,
AAP7, AT5G24610, UBC22, BARS1, AT2G38890, DOT5, CLV1, AT1G49000, AT4G14746, AT2G44230, AT5G47225, AT5G25310, AT2G39640, LHT1, AT5G54569, AT3G51171, RSL2, AT1G18950, AT5G26850, LETM1, AT4G06697, cPT5, MYB83, SUC5, AT2G28970,
AT4G36590, AT2G42970, iqd2, AT5G55050, ABCB13, AT1G35890, NST1, AT5G65320, AT3G20890, TK1b, NF-YB5, AT3G16930, AT1G48730, AT3G43070, AT2G30670, AT3G32445, SCPL12, CYP71B5, CYP705A5, AT5G29613, AT5G18430, AT3G02160, MYB112, DCL1, EDR2,
TRFL9, AST56, AT1G56700, AT1G66235, AT5G63940, AT2G03550, AT5G06120, AT3G10310, NF-YB11, AT2G22802, AT3G04860, AT5G61120, UGT84B2, GH9B18, AT4G02480, AT5G13610, EXPA15, AT5G63370, AT1G16550, PLDBETA2, AT3G21170, OCT6, APX1, AT1G30780, PIP5K9,
IQD5, AT1G57906, AT1G24210, AT5G37950, STI, AT1G49220, AT5G23240, IGMT2, AT3G60647, CLE18, PLP6, AT5G44000, AT5G39220, AT5G04920, AT3G57680, AT1G16560, AT1G30710, OLI2, AT5G12280, THE1, AT5G46040, AT5G16250, ARAC5, ATL63, ABIL2,
AT2G15500, AT5G21970, AT3G58080, AT2G07320, AOC1, AT5G45920, AT2G40640, AT2G22941, AIR3, AT3G60490, AT2G32520, AT1G24420, AT3G44450, PUM25, ATG8C, AT5G18310, AT4G10370, AT1G30935, CXE16, AT1G36660, AT5G25400, AT4G14251, SAM-2, AT1G59725, IRT2,
HSL1, nPAP, AT2G01870, PAP14, PBS3, BTR1L, AT1G62422, AT5G36903, AT4G08691, AUG2, AT5G22930, AT5G08580, AT2G23860, AT1G13930, AT4G04630, SAG29, AT1G76920, AT4G01240, AT3G16670, TGA1, AT2G30430, AT4G23120, AT5G28067, SCRL26, AT5G35935,
AT5G52990, SDG11, AT2G15960, AT5G13240, AT4G15975, EMB976, AT5G25451, FMO, SR1, AT5G23575, AT3G53250, SLY1, SOS2, PIS1, MIR170, AT1G31710, CYP72A14, AT5G58412, AT2G10611, LPP4, AT1G33680, NRT2.3, AT5G10410, AT3G54190, RGF1,
AT1G06010, SMO2-1, AT3G05770, AT3G21620, AT2G27430, ACO3, CFM2, CXE20, AT4G25433, CSLD5, FD, CYP71B4, AT2G39430, RLP11, AT2G11180, AT3G05936, AT1G34405, AT1G62305, ZFP10, AT2G17970, AT5G20860, AAT1, AT3G16175, PMD2, AT3G06770,
AT-HSFB2B, AT1G36600, AT5G54145, AHL22, ATPXG2, AT1G55210, SUS3, AT4G22630, UGT85A2, P5CS2, AT4G08910, XTH20, AT2G22230, PYL12, AT2G46360, AT1G68920, AT4G35130, AT5G26970, AT1G66855, AT4G38040, IP5PI, BIM2, AT2G27980, AT5G63280, SNRK2.5,
AT5G54148, AT5G40460, AT4G10190, AT1G44820, AT4G09060, AT5G65130, AT1G31920, AT5G50910, AGP4, AT2G41225, AT4G11393, EMB2024, AT1G20310, SDR1, AT5G24870, AT5G38212, AT1G55450, AT1G19840, AT4G22870, RABA1b, JAX1, AT3G28400, AT5G46630, AT3G29740, AT5G58150,
AT2G31740, AT3G13980, LCR34, AT1G08610, AT1G58280, CYP78A9, AT3G55650, AT4G10950, AT4G02660, SEP3, AT1G34520, TAS3b, AT3G24535, RLP42, AT3G03180, THI2.1, BAM4, AT5G11830, OFP13, AT5G14330, AT3G09735, IQD26, ATX1, ABCC14, ROP2,
AT5G50130, AT3G13590, TPS03, AT5G33075, AT1G58230, AT1G36310, AT3G43570, AT1G58248, AGL90, AT5G25757, VSR6, AT1G56400, AT1G09880, PCK1, AT5G38005, AT1G21520, ZPR4, PTM, AT2G05133, MAKR2, AT1G20967, RBP-DR1, AT3G03700, ALDH2C4, AT2G25510,
AT4G14020, AT1G21090, AT1G29025, emb1507, AT5G35280, AT3G11180, PAT1, AT1G66173, AT2G10930, AGL23, PUM3, SLK1, AT4G14620, AT1G32280, CYP76C7, NF-YA6, AT1G76892, SKB1, SULTR4;1, AT5G21280, SCP2, MUM2, AT1G29220, AT5G06330, AT2G15740,
AT4G33985, AT4G23720, AT5G10210, AT1G73550, AT3G44710, YUC7, HB17, AT4G17610, AT1G07728, AT2G40560, AT2G05790, HERK2, AT5G14700, MYB20, HTA6, AT2G07791, AT5G57700, AT5G27930, AT5G67130, AT3G43310, GSR2, AT2G03100, AT1G52855, ABCD1, AT3G05440,
AT1G47610, AT2G23142, AT5G24040, TBL25, AT5G02590, AT1G20132, TPR1, NAP12, AT2G30460, AT1G45904, PTAC12, SCR, AT4G38700, AT5G06930, RD2, LCR63, MYR1, AAE7, AT1G32820, TPPE, AT1G34750, AT2G01023, AT1G75730, EMB2296, APL3,
AT5G17073, UGT74D1, CRF6, AT1G18720, PAE1, REF6, EML4, HAM2, AT3G10930, AT4G07869, AT5G02910, AT4G19050, DGK5, AT4G06535, AT2G02680, MIR418, AT1G05090, AT2G10440, AT2G43890, AT1G43195, AT5MAT, AT2G14870, AT1G78310, AT4G04730, AT2G31345,
AT2G46690, AT2G07580, TO1, SMAP2, AT1G25300, ABCG29, GSTU3, CEP3, AT4G21570, AT3G45740, AT1G55380, AT4G04545, TCP8, AT1G62970, AT5G15820, AT5G44680, ABIL4, GATA19, AT4G13230, JAL33, AT1G36290, AT1G19380, AT2G21130, AT4G26470, AT1G72540,
AT2G43120, BGLU17, RTFL19, FTIP1, BGLU43, AT1G70000, SYNC1, AT1G33070, AT5G33300, AT4G00300, AT1G54035, MUB1, TAR1, AT3G12760, AT1G11370, NAC046, AT3G15200, AT1G58122, ALF5, AT5G48800, CYN, AT5G48595, NIP5;1, AT1G22330, AT1G30790,
AT2G20010, ARIA, WOX10, AT1G68620, AT3G59230, PIP2A, ABCI12, ZWI, AT5G37650, AIR1, MED19A, AT5G03600, SWEET7, AT2G22760, YSL3, AT5G66590, TRM25, REN1, AT3G07760, AT1G29100, MIR844, AT1G76960, AT3G52860, PP2-B7, PTAC7,
AT1G44094, AT1G14910, RALFL7, AT1G76580, AT5G53900, BAM2, DWA2, AT4G29570, AT5G47940, AT2G15330, AT5G07650, WPP3, AT3G16117, TPPD, AT5G39520, AT3G50560, AT3G25400, P1R1, CID6, AT1G32430, AT4G06568, NLP1, AT1G71300, AT1G13610, CNGC18,
MORF6, AT3G50751, IPT9, AT3G50520, AT1G74490, NUDX27, AT1G47670, AT2G43860, AT4G03920, MEE56, UGD1, AT1G76880, AT4G26040, AT1G20600, ERF53, WNK2, VTI13, AT3G03670, AT3G47341, AT1G21528, TAS2, AT1G47900, AT2G11235, RBP47B, cICDH,
AT1G76620, AT4G08160, AT5G56530, AT3G31450, AT2G27228, AT1G20070, AT5G52680, AT3G19850, HOS3-1, CAN, CLE1, AtRZ-1c, AT1G69910, FBS4, AT4G34540, ORP1B, ATCHR12, AT4G09620, AT3G09010, AT4G37290, AT2G43255, BBX12, PRXIIF, GATL7, AT2G23210,
AT4G18260, AT4G00305, AFP3, GASA1, ABCC13, AT4G05087, ckl5, MYB84, GC6, IAGLU, AT1G47765, AT4G21630, EME1B, THIC, WRKY71, ISA1, eIF6A, AT3G46840, RIC1, AT5G48290, AT1G35780, AT2G30032, ATGA2OX3, AT3G56360, AT3G44240,
AT3G16350, AT4G23770, FED A, AT3G58193, AT5G34500, AT2G36350, AT1G05320, AT1G70870, RH8, CCB1, ALE2, ICE1, FBH1, AT1G79420, PGRL1B, NDL2, MSRB7, AT5G60000, AT4G03285, AT5G62865, AT4G06598, AT1G16500, AT3G30540, MPL1, HKT1,
ABCI21, AT3G15940, AT1G74448, BR6OX1, MIR156a, GSTU25, AT5G28056, AT3G44093, AT4G00955, DGL1, GDU5, MDHAR, AT3G60560, ICK6, AT1G03400, SPL7, MAP2B, AT5G21940, LCR52, AMP1, PAD3, AT3G24480, RBE, AT1G16810, AT1G36010,
PIN7, TOE2, AT1G42470, AT5G26590, AT1G61750, AT3G25790, AT2G31018, AT5G53420, AT1G62290, AT1G08035, AT1G59710, AT1G48870, AT3G26445, AT3G43425, AT1G63810, RR23, ACD5, NRT1.5, AT2G36885, AT1G64020, AT3G22270, AT3G22540, CHX2, AT2G09970, AT2G16890,
AT2G15760, AT1G42430, UBC17, AT4G14622, AT1G26880, AGP6, PLPB, LEW3, AT1G80865, XTH31, UPL7, CSLB06, AT1G62870, MIR404, AT1G08592, AT2G15580, GH3.4, AT5G37470, AT1G01830, AT3G15534, AT4G22440, AT3G27680, AT1G34100, AT2G28270, AT3G09980,
HVA22G, AT1G36490, AT1G67635, AT1G65485, AT2G39710, AT4G15730, AT2G03810, AT1G64530, AT4G22380, MLO12, AT1G31163, AT5G65170, PLL1, CPFTSY, GLU1, AT3G10974, AT1G21770, AT5G09345, AT1G22120, AT1G22110, PFS2, AT2G10590, AT5G36200, GLR3.5, PP5.2,
APG12B, KIPK, CSLG2, HB6, CBSX6, AT1G07990, AT3G18777, Z-ISO, AT1G52750, PES2, SLY2, AT1G68260, LCR46, AT4G34170, AT5G42150, ATCS, AT4G08610, AT5G56920, AT5G45230, AT1G63660, AT4G28840, LACS9, AT4G33720, CASP1, CAM7,
AT2G13830, AT5G54300, AT3G22150, JAL22, UTR2, SDR5, AT1G12380, AT5G47900, AT1G22100, AT3G26935, AT1G19968, LOH2, AT1G63430, EDA6, AT4G11930, AT1G77960, XTH18, RGF3, UNE1, AT1G34340, ARL, AT2G22070, AT5G46874, AT4G35610, AT3G49810,
AT5G61530, AT1G21925, AT1G76870, AT1G69860, MMH-1, YSL4, AT2G42550, AT1G64800, AT1G09490, AT3G26240, AT1G09812, AT1G04230, CYP705A4, IQD25, AT1G42300, AT2G41178, AT1G45163, AT5G63960, AT4G01925, AT4G16765, AT1G60630, AT5G27810, AT3G26805, AT1G62420, AT1G30670,
SHN2, PMT5, AT3G54000, NAC080, AT5G57750, AT5G03700, ADF5, AT3G18280, HISN6B, GAE1, BEE3, AT1G14580, CBP60G, ACR5, MAKR5, AT5G63085, AT1G36390, AT5G08180, AT4G10050, AT2G47440, AT2G26050, UK/UPRT1, XIK, AT1G43777, AT5G48515,
PEP7, AT3G26000, AT4G09760, AT5G44470, AT4G37950, MYB60, AT1G36720, AT5G42190, AT5G61370, MYB93, AT2G12083, AT1G01260, AT1G03830, CER4, AT2G43600, AT3G44370, AT1G72530, AT1G02816, APE2, AT5G24200, AT5G59530, AT1G32420, PIP2;4, GPS1, AT5G48510,
HINT 2, BRG1, LBD8, AT1G70250, AT2G26130, AT4G38030, AT1G34392, AT5G56770, AT2G07780, AT1G51300, AT5G42530, EXL6, KEA3, AT1G68280, HIPL2, AT3G47210, AT1G56553, AT1G32930, AT1G22065, AT2G41970, AS1, AT1G35820, AT2G17830, RALFL26, AT1G03030,
AT3G13370, SYNC3, RLP21, AT1G10310, AT5G39205, AT4G16141, AT4G14350, AT1G23300, GONST3, AT4G00890, AT3G05525, SHV2, RHA3A, RSR4, AT1G78400, AT4G23780, PCR2, MIR399a, AT1G33615, AT1G50740, AT3G52030, AT2G10990, WAVH2, BPM6, AT5G21100,
AT5G39730, ROF1, AT1G56300, HTA13, AT3G24750, AT2G15150, AT1G49560, AT5G50100, AT5G03930, AT2G31100, AT4G18250, AT1G80690, AT5G28300, TES, AT3G55430, UBP9, CBP20, AT4G30600, AT1G76110, MBD1, AT1G07190, AT1G55265, AT5G22090, JMT, AT2G17705,
AT1G42980, AT5G25625, PRMT3, AT5G27970, MAP1D, AT5G04160, NGA4, BTI3, XDH2, AFP2, AT5G42660, AT5G07675, AT1G68250, AT3G30847, LACS3, AT4G12140, AT3G55665, AT1G43020, AT1G29080, TRM21, AT3G01202, MIR169b, AT5G28712, AT2G38970, GH9B9,
AT1G22720, AT1G19190, AT2G19000, RGF7, PAR1, AT5G61550, AT5G37175, AT1G80500, AT4G21060, AT1G23149, AT1G70020, AT5G37740, AT5G01280, AT1G60480, CYP79C1, AT4G32670, AR401, KAT2, AT4G09987, AT5G27885, CES101, AT2G31090, MIR168b, AT5G52720, ABCI19,
AT5G41060, AT1G52050, AT1G22480, AT3G43175, AT2G20605, AT3G01740, AT2G33175, AT1G65845, AT4G22430, AT5G45276, PIP5K2, AT2G02835, GolS2, AT3G14190, AT3G50695, NIC3, CYCD2;1, AT1G61095, AT2G22060, RR10, AT5G01170, RHA1, FIO1, AT3G14395, AT4G22120,
AT3G20300, AT4G15960, AT5G44150, AT2G03180, FLP, AT1G12672, CHLM, AT1G67900, UMAMIT33, AT1G27850, AT3G33058, APK2A, PDF1A, AT1G75717, AS2, CYP705A13, AT5G28850, AT1G48960, SQP1, SYP61, DER2.1, AT1G76170, MIR399b, AT2G21850, AT4G00872,
HHP4, AT3G23370, ADR1-L3, AT2G02640, AT4G17900, AT3G57480, AT5G10160, PME2, AT5G57120, ADT5, AT1G64235, PREP1, RR21, FLA15, AT2G40430, AT1G30820, AT4G00070, AT5G27430, NDB3, XTH32, AT4G03500, NHL2, NRT1.7, HB26, AT4G24130,
BRG2, AT4G39830, AT1G14170, AT5G22860, PRP1, GRF8, ASN2, AT2G12646, LCR22, AT1G27200, AT1G28395, OFP8, AT5G46170, UCNL, AT1G21695, AT2G45180, AMT1;4, SYTD, AT1G58120, AL2, COPT2, AT4G14970, AT4G27870, AT2G21235, CPC,
ACC2, AT2G15610, AT5G64420, AT3G09680, AT3G62200, AT2G47540, AT2G24330, VPS2.1, MIR858a, AT1G12050, AT5G37560, AT1G08170, AT1G30282, AT5G18610, AT4G28830, NQR, AT3G19895, AT4G10530, AT4G08090, NUA, AT3G29577, AT1G73510, AT5G47530, WRKY8, AT3G13500,
AT4G10970, AT2G04036, AT3G14280, AT5G54200, AT5G48605, AT3G23690, AT4G35985, AT4G32750, AT3G54925, AT1G10586, AT1G28700, MDH, AT4G27250, AtIPCS1, AT1G53543, AT3G11580, BGAL1, LCR69, MLP168, AT4G08945, AT2G22200, AT5G23989, AT2G10802, AT4G24070, AT1G62530,
AT5G41830, AT1G23270, AT4G13840, SRT1, VPS60.2, CYP82C3, AT5G19030, AT5G44080, AT5G22100, AT4G24973, AT2G05914, AT5G49260, AT3G62620, PDC3, AT1G42500, AT4G08596, AT3G46260, PRN, CLT3, AT2G47500, TCP12, RIC10, NEK3, AT1G27695, WDL1,
AT4G26380, AT1G12015, AT1G30130, AT2G03570, AT1G14940, AT4G09930, AT2G21220, RALFL30, AT5G46873, NF-YA3, WRKY56, OPS, AT3G49210, AT5G23700, AT5G53800, AT2G23148, COL5, EP1, AT5G17500, AT2G19120, CNGC4, AT1G18820, AT5G44010, AT4G37510, SERK1,
DYW1, XTH33, AT2G04610, AT5G38220, CKX3, TGA9, AT3G47610, AT4G33800, MYB90, RFNR2, WOX4, AT1G36035, CYP707A3, AT3G43260, AT4G12545, AT4G31740, CSD1, GSTU28, AT2G35850, PERK15, AT1G72180, AT5G54865, IQD16, NOI, AT3G15670,
LPPgamma, FBH3, MYB12, RKL1, AT1G33055, AT5G46320, AT3G13175, AT4G11340, LDL2, AT5G39390, AT3G11850, AT2G06960, AT1G54790, AT1G76550, AT1G19200, AT3G18779, HAK5, AT1G06360, LHCB3, AT4G17000, AT4G01740, AT5G28675, AT1G31245, AT3G45638, AT1G47410,
ZIP1, AT1G02610, AT3G24068, ORP4A, ATG8E, AT5G09461, MIR158b, AT3G07900, DCL2, UGT85A5, AT1G74460, AT1G43387, AT3G48980, AT2G07330, NAC003, AT3G45120, AT2G39410, AT5G49430, AT5G17510, AT5G10890, AT1G42698, AT5G45200, TRI, HMG1, AT4G02005,
CKX2, AT1G26300, AT4G39420, AT2G46495, ZIP4, AT1G14070, AT3G09385, AT3G21100, AHP2, G6PD6, RBL2, AT3G02810, AT4G17440, TRM30, AT3G16700, MYB72, AT5G16590, AT1G32910, DHAR1, PGL34, AT1G20795, AT3G42922, VEL3, AP19, AT2G19390,
ATS1, AT1G70581, SYTA, LRL2, AT1G55240, CYSD1, ACL5, AT4G14930, AT1G33860, AT2G33170, AT2G43300, AT5G03130, PP2-A14, AT5G10010, AT4G01671, AT5G56980, AT3G44713, SADHU3-1, AT5G66440, AT2G45460, SIP3, AT5G35073, AT1G06330, AT3G28820, SRP2,
AT1G10385, ABI3, BON3, IDD1, PAP7, scpl1, AT2G19780, AT1G35735, AT4G12640, AT5G50150, AT1G68710, AT1G36441, AT2G19140, SCE1, AT3G30590, AT1G35663, AT3G22080, AT5G13917, AT1G10900, TRN2, AT1G21730, AT2G11410, CRK, AT3G44215, AT5G27395,
AT4G37520, AT4G21700, AT3G21950, AT1G24620, RDR1, MIR166g, NF-YB4, PHOS34, HST, AGC1.5, AT5G25530, AT2G27360, P5CS1, AT4G33730, PIR121, AT5G37990, AT4G17215, AT2G17300, AT3G18680, PRA1.G2, AT1G08440, SIR, AT3G21791, AT2G15410, CYP79F1,
AT2G10602, NET1C, AT1G27620, AT5G55440, AT2G26110, AT3G24513, RABC2b, AT3G58610, AT1G63835, RGL3, WRKY6, AT1G03820, AT5G28469, AT4G29750, CYP86C1, CARB, RGLG2, AT3G61610, AT2G12500, AT4G10700, mtLPD2, XTH14, AT2G04360, AT4G29200, AT2G01700,
ILR3, AT1G50870, CSD2, AT4G01400, HB4, SCRL8, AT4G04200, AT1G27030, BGAL2, AT1G34020, AT1G31258, AT5G61750, AT1G07119, AT3G60972, AT2G11210, AT2G05410, AT3G53990, AT3G52480, AT2G04060, AT5G28000, DGK4, MYC4, AT1G11690, AT4G32560, NRT1.8,
AT2G17160, ARABIDILLO-2, AT1G62770, PUM7, PMT6, KCS2, AT1G01990, AT2G10260, GAD, AT1G61590, D6PK, AT3G22620, UMAMIT8, AT3G30580, AT3G43826, AT4G11213, RTFL21, AT2G35075, AT5G64342, RGF9, PMD1, AT5G52220, ATMPK8, AT4G32340, AT2G07570,
AT1G02074, AT2G34340, SADHU9-1, AT4G35820, AT1G58242, FUT5, CMT3, COI1, AT4G04140, AT4G11745, AT1G35500, AT4G18850, AT5G12040, AT5G15995, AT4G23970, BAG4, BSK2, AT14A, ACHT2, AT2G24580, TRP1, AT3G07730, DGK7, AT1G13670, AT5G61990,
AT1G42230, AT1G24068, AT1G30760, AT5G60800, AT1G65875, AT2G14640, FAR8, AT1G15610, AT1G67340, AT4G24100, AT1G54445, WOX13, AUL1, AT1G14185, TRO, AT3G52120, AT5G40800, AT4G21740, AT4G11550, AT3G47580, AT1G23340, AT5G18840, LINC3, AT2G25220, AGP7,
AT1G52325, AT5G40040, PHF1, AT3G28040, MIR397a, AT5G47980, TBL23, BIN2, AT3G20966, AT2G23920, AT3G03270, AT1G56660, AUF2, AT2G03936, AT5G05650, AT1G61420, AT2G17060, AT1G29550, AT3G29639, AT1G07080, AT2G45412, AT1G50590, AT4G21745, AT4G05475, AT3G01260,
AT2G05150, PDK, SCAMP5, Rap2.6L, AT2G20590, AT2G34060, ASY2, OCT1, AT2G24560, CYSD2, AT4G28780, AT4G22233, AT1G23030, AT1G53180, SAB, AT4G05620, AT2G30740, KCS13, TPR12, IRX9, AT5G39910, AT4G27100, AT4G25070, AT1G36936, AT2G03940,
AT1G59930, AT3G20270, AT4G15150, AT5G26640, AT2G41170, GolS3, AT4G20470, KCR1, AT3G45810, AT4G04390, AT3G42200, TET3, CIPK26, DPE1, AT1G56230, UBC25, AT5G37970, PS2, PUB54, AT5G62110, AT5G03750, ZF2, UGT88A1, PPC2, AT4G22190,
AT5G11000, AT1G75530, AT1G29290, BAG2, RLP29, AT2G17150, AT1G63880, PDE327, AT2G17787, GSTF14, WRKY31, AT2G41890, AT5G15815, SEC5B, FRA8, AT5G47330, AT1G49475, HB40, AT4G28930, AT2G23120, AT1G53070, MYB67, AT1G31772, AT4G01895, EMB2279,
APT2, CYP94B3, AT2G34190, ERF71, AT2G26220, PHB, AT2G34700, CP12-3, AT4G27930, AT3G28780, PNG1, AT3G50290, NAC011, AT3G09960, AT5G54585, AT3G18060, AT3G61825, AT5G43910, AT5G26680, AT1G29420, AT1G26920, TCP3, emb2735, MUB6, AT1G73110,
AT5G40860, AT5G61560, AT5G09580, CYP72C1, LCR1, MOB1-like, CSLB01, AT5G59732, AT2G20170, CLC-C, AT1G03440, CYP702A3, AT4G08336, AT4G15050, ROPGEF4, AT1G36320, AT5G56520, AT1G22350, MIR172a, AT2G37980, AT5G34840, SK3, AT1G15930, AT3G25630, AT1G21651,
AT4G04316, AT2G24240, CYP94D2, LCR84, ESM1, AT3G07600, AT1G11185, AT3G13040, AT1G54950, AT4G36700, GAE6, AT5G53650, AT3G25700, AT5G27500, AT1G32570, MES17, AT4G25940, AT5G39480, AT2G33890, AT3G32040, AT2G45220, AT1G36272, AT4G36790, AT5G46070, IRX14,
AT3G53402, ANT1, ATA27, TPS14, CK1, AT3G11405, DIR6, AT1G17010, AT2G02600, AT2G06820, RTFL18, AT1G52905, RL6, AAP3, AT4G03010, ACL, AT1G20735, AT5G02540, DJ1F, 5PTase12, AT3G49900, AT1G34470, AT1G26921, AT3G54780, AT4G26550,
PIRL4, ATN1, NTL, AT1G20950, AT5G03400, AT4G37530, AT4G09560, AT3G24506, AT3G07850, AT3G23085, AT1G42420, AT5G05570, AT5G50060, AT3G01472, LAS, AT4G29770, CAT6, NSH5, FLA12, NAD-ME1, AT3G02750, AT4G14650, AT5G32619, RAV2, LHCB2.2,
AT5G23690, AT3G45700, AT2G06930, AT5G37474, AT3G52060, AT1G18390, AT5G25030, AT2G31730, LCR6, AT1G32780, AT3G43358, AT5G09480, AT5G66720, AT5G50010, EMB2247, AT5G44660, LOX3, AT3G46960, AT1G31760, AT5G28468, AT1G13360, AT1G34350, AT5G53710, AT2G12385, AT2G34100,
AT5G65615, FUS12, AT5G62780, XRCC4, AT2G08986, RABH1d, AT5G15320, TSO2, AT3G46360, LYK4, SEC61 BETA, AT1G59880, AT2G22460, AT3G61920, CYP51G2, GER1, PAP19, AT5G54980, AGD6, NUDT11, AT3G27325, SHI, AT4G37080, AT3G07010, GONST2,
FAB1A, AT3G29680, AT4G14500, AT5G40348, AT1G57600, AT2G04490, SSL4, CML37, AT1G19330, AT5G42620, AT3G46190, CHX15, AT1G28580, LCR50, KAS III, LCR5, SCRL6, AMSH3, AT5G49610, AT2G17940, AT3G21710, EDS5, AT3G27270, AT1G20990, AT3G06450,
AT4G08555, AT5G66770, AT2G42150, AT4G08860, AT4G02715, SUS1, ATE1, AT1G43200, PA2, AT5G61170, AT4G13030, PERK2, AT1G49090, AT4G01960, AT1G43330, SSP4, UXS5, HB23, AT1G44085, AT1G55050, CAX4, AT4G21580, AT2G07100, AT2G20250, AT4G33980,
LBD18, AT1G09310, GPK1, AT1G68040, AT1G36230, AT4G09150, CAX7, AT1G35183, AT1G59920, TET6, MIR163, AT1G44140, AT3G25080, AT5G52790, AT5G41810, VDAC3, AT1G24212, AT1G52857, AT2G36410, GUN1, GulLO6, AT3G59020, MEE57, CIPK25, AT4G08151,
CKL6, AT1G04295, LSH5, AT1G32290, AT2G41930, scpl40, MTO1, NAMT1, AT2G43490, OVA6, AT3G33103, PSS1, AT3G25670, AT3G14490, HERK1, ITN1, AT3G51010, AT3G10040, Hsp81.4, AT3G11870, THI1, AT3G10330, LGT9, SAMTL, AT1G60545,
AT3G45680, AT1G27213, BST1, AT2G23834, AT4G17800, ELF5A-3, RABA2D, AT3G25870, AT4G28370, SIP2, GAE5, AT5G40110, AT3G16190, YSL6, AT5G04270, AT1G05710, LCR76, FRD3, DHNAT2, SCPL34, AT2G19806, AT4G12670, AT1G65484, AT2G39040, CRU2,
AGY1, AT1G33460, AT5G46060, AT4G20040, TMT2, CESA10, AT5G21080, AT5G48680, AT3G19550, AT5G36223, AT5G44582, ABCG9, AT1G12669, AT2G30020, AT4G25400, AT4G06549, AT2G36430, DGD2, AT5G60580, AT3G62490, AT5G27370, U3B, AT5G28310, AT5G60022, UMAMIT30,
AT1G60310, GSTU21, AT5G42720, AT1G48530, TOE3, TUB2, AT3G53730, AT1G01540, AT1G80910, AT5G46820, AT4G21895, AT1G80810, AT1G36078, AGO4, AT1G78460, AT4G23364, IDL1, LFR, bZIP44, AT2G36690, AT1G69825, AT1G11320, AT3G43833, ABCG37, RABA6b
